Organism: Rattus norvegicus
Source: miEAA, KEGG mature

microRNAs (39):
- rno-let-7a-5p
- rno-miR-1-3p
- rno-miR-106b-5p
- rno-miR-129-5p
- rno-miR-132-3p
- rno-miR-144-3p
- rno-miR-16-5p
- rno-miR-181a-5p
- rno-miR-182
- rno-miR-206-3p
- rno-miR-21-3p
- rno-miR-21-5p
- rno-miR-212-3p
- rno-miR-214-3p
- rno-miR-216a-5p
- rno-miR-26a-5p
- rno-miR-26b-5p
- rno-miR-290
- rno-miR-29a-3p
- rno-miR-30a-5p
- rno-miR-30b-5p
- rno-miR-30c-1-3p
- rno-miR-30c-5p
- rno-miR-320-3p
- rno-miR-322-5p
- rno-miR-331-3p
- rno-miR-338-3p
- rno-miR-34a-3p
- rno-miR-34a-5p
- rno-miR-351-5p
- rno-miR-363-3p
- rno-miR-378a-3p
- rno-miR-384-5p
- rno-miR-494-3p
- rno-miR-499-5p
- rno-miR-93-5p
- rno-miR-96-5p
- rno-miR-99a-5p
- rno-miR-9a-5p

microRNA set: Melanoma
